# Sulfate assimilation and copper detoxification WP4173

Organism: Saccharomyces cerevisiae
Source: YeastEnrichr library WikiPathways 2018
Set type: genes taking part in a curated pathway

Genes (18):
CYS3, CYS4, FET3, FRE1, FTR1, MET10, MET14, MET16, MET17, MET2, MET3, MET5, SSU1, STR2, STR3, SUL1, THR1, THR4
